Structure: embryo (part 14 of 14)
Species: Mus musculus
Database: Alliance of Genome Resources curated wild-type expression
Identifier: EMAPA:16039
Parent terms: part of mouse; part of conceptus
Child terms with annotated genes: inner cell mass (905); epiblast (183); body cavity or lining (927); embryo endoderm (455); embryo ectoderm (9608); embryo mesoderm (699); primitive streak (356); organ system (15380); branchial arch (1549); tail bud (85); epithelium (5537); mesendoderm (34); connective tissue (2614); organ (14810); embryo mesenchyme (4473); body region (13315)
Aspect: anatomical structure
Further genes annotated only to more specific terms: 9537

Genes expressed here, continued:
- Gdap8: (TS20, RT-PCR) PMID:10217254
- Aph1b: (TS15, RT-PCR) PMID:15634781
- Ly6g6e: (TS20, RT-PCR) PMID:12079290; (TS23, RT-PCR) PMID:12079290
- Celsr3: (TS12, RNA in situ) PMID:11677057; (TS12, RNA in situ) PMID:17937400; 2 more
- Nectin4 (nectin cell adhesion molecule 4): (TS25, northern) PMID:11544254; (TS18, northern) PMID:11544254; 1 more
- Tbx3: (TS15, northern) PMID:7920656; (TS11, RT-PCR) PMID:7920656; 7 more
- Gbf1: (TS23, RT-PCR) PMID:10861284
- Bbox1: (TS20, knock-in reporter) PMID:24194600
- Xirp1: (TS15, RT-PCR) PMID:16708114
- Nepn: (TS10, RT-PCR) PMID:16990280; (TS23, RT-PCR) PMID:16990280; 8 more
- Prdm15: (TS20, RT-PCR) PMID:12466854; (TS19, RT-PCR) PMID:19050759
- Ewsr1: (TS18, northern) PMID:10092511; (TS10, northern) PMID:10092511; 2 more
- Mir1a-2: (TS15, RNA in situ) PMID:16369549; (TS17, RNA in situ) PMID:16369549
- Ly6g6c (lymphocyte antigen 6 family member G6C): (TS20, RT-PCR) PMID:12079290; (TS23, RT-PCR) PMID:12079290
- Glrx: (TS11, RT-PCR) PMID:9811942
- Fgf4: (TS10, RNA in situ) PMID:1618140; (TS21, RNA in situ) PMID:7684245; 15 more
- Edem1 (ER degradation enhancer, mannosidase alpha-like 1): (TS20, RT-PCR) PMID:20197277
- Riok2: (TS24, RNA in situ) PMID:15226823
- Mrpl42: (TS13, RT-PCR) PMID:32987154; (TS11, RT-PCR) PMID:32987154
- Hspa1a: (TS23, nuclease S1) PMID:3582732; (TS25, northern) PMID:3582732; 2 more
- Pafah1b1: (TS12, western) PMID:10491172; (TS10, western) PMID:10491172
- Stt3b: (TS13, RNA in situ) PMID:42093611; (TS13, RNA in situ); 2 more
- Prss35: (TS26, RT-PCR) PMID:20511563; (TS21, RT-PCR) PMID:20511563; 7 more
- Cyb5r3: (TS13, RNA in situ) PMID:22008794; (TS20, knock-in reporter) PMID:24194600
- Gdap1: (TS08, northern) PMID:10217254; (TS20, RT-PCR) PMID:10217254
- Hcrtr1: (TS18, RT-PCR) PMID:15256537; (TS23, RT-PCR) PMID:15256537; 2 more
- Mageh1: (TS10, RT-PCR)
- Lum: (TS18, northern) PMID:12128073; (TS19, RNA in situ) PMID:26238476; 2 more
- Npff (neuropeptide FF-amide peptide precursor): (TS20, knock-in reporter) PMID:24194600; (TS25, RT-PCR) PMID:16515822; 3 more
- Mbnl1: (TS18, western) PMID:22846424; (TS22, northern) PMID:12915312; 13 more
- Miat (myocardial infarction associated transcript (non-protein coding)): (TS12, RT-PCR) PMID:29992973
- Jdp2: (TS10, northern) PMID:11231009; (TS25, northern) PMID:11231009; 2 more
- Dcc: (TS26, RT-PCR) PMID:8570174; (TS25, RT-PCR) PMID:8570174; 21 more
- Prmt7: (TS24, RNA in situ) PMID:15226823
- Dtx4: (TS24, RNA in situ) PMID:15226823
- Ednrb: (TS25, RT-PCR) PMID:10194519; (TS19, northern) PMID:10392719; 6 more
- Wnt3: (TS09, RNA in situ) PMID:28839193; (TS09, RNA in situ) PMID:12091315; 34 more
- Bcam: (TS25, northern) PMID:10630290; (TS23, northern) PMID:10630290; 2 more
- Igfbp1: (TS11, RT-PCR) PMID:17697936; (TS22, northern) PMID:7529732; 1 more
- Palld (palladin, cytoskeletal associated protein): (TS20, RNA in situ) PMID:18924229; (TS20, RT-PCR) PMID:18924229; 17 more
- Gsk3b: (TS20, western) PMID:26582204; (TS22, western) PMID:26582204; 3 more
- Cyp2b10: (TS25, RT-PCR) PMID:12745259; (TS10, RT-PCR) PMID:12745259
- Chst4: (TS25, RT-PCR) PMID:10435581; (TS18, RT-PCR) PMID:10435581
- Cd68: (TS17, immunohistochemistry) PMID:15580571; (TS21, RT-PCR) PMID:36139418
- Ccnd1: (TS09, RT-PCR) PMID:9603423; (TS11, RT-PCR) PMID:9603423; 20 more
- Cbx2: (TS13, western) PMID:9571155; (TS19, RNA in situ) PMID:9312051; 9 more
- Fzd7: (TS09, RT-PCR) PMID:17576136; (TS23, RT-PCR) PMID:17064353; 9 more
- Fezf2: (TS18, northern) PMID:10781957; (TS10, northern) PMID:10781957
- Map3k11: (TS14, western) PMID:23982205
- Tnks2: (TS24, RNA in situ) PMID:15226823; (TS20, knock-in reporter) PMID:24194600
- Hmgn1: (TS23, RT-PCR) PMID:16279949; (TS13, RT-PCR) PMID:12466854; 10 more
- Slc25a13: (TS15, RT-PCR) PMID:16341224
- Slc25a4 (solute carrier family 25 (mitochondrial carrier, adenine nucleotide translocator), member 4): (TS23, RNA in situ) PMID:21267068
- Mir194-1: (TS17, RNA in situ) PMID:16369549; (TS15, RNA in situ) PMID:16369549; 1 more
- Riok1: (TS13, RT-PCR); (TS09, RT-PCR); 1 more
- Tpd52: (TS24, RNA in situ) PMID:15226823
- F5: (TS15, RT-PCR) PMID:11154109; (TS19, RT-PCR) PMID:11154109; 6 more
- Atrnl1: (TS25, RT-PCR) PMID:14531729; (TS18, RT-PCR) PMID:14531729; 2 more
- Dnajb6 (DnaJ heat shock protein family (Hsp40) member B6): (TS20, knock-in reporter) PMID:10021343; (TS17, northern) PMID:10021343; 4 more
- Ghr: (TS20, knock-in reporter) PMID:24194600; (TS23, RT-PCR)
- Bmx: (TS26, RT-PCR) PMID:9373244; (TS09, RT-PCR) PMID:9373244; 4 more
- Oaz2: (TS15, RT-PCR) PMID:18583422; (TS13, RT-PCR) PMID:18583422; 1 more
- Myh3: (TS23, RT-PCR) PMID:16124007; (TS15, RT-PCR) PMID:35257186; 1 more
- Lefty1: (TS12, RT-PCR) PMID:29992973; (TS13, RT-PCR) PMID:24186978; 9 more
- Pon1: (TS23, RT-PCR)
- Csf1r: (TS17, RNA in situ) PMID:7669676; (TS17, RNA in situ) PMID:10381505; 17 more
- Usp10 (ubiquitin specific peptidase 10): (TS23, RT-PCR)
- Gmeb2: (TS15, RNA in situ) PMID:42093611; (TS15, RNA in situ); 3 more
- Slc23a3: (TS23, RT-PCR); (TS14, northern) PMID:7588067; 1 more
- Sap30: (TS19, RNA in situ) PMID:26238476
- Mbip: (TS15, western) PMID:19103755
- Prss33: (TS23, RT-PCR) PMID:14583634; (TS18, RT-PCR) PMID:14583634; 1 more
- Exosc1: (TS14, RT-PCR) PMID:22045912; (TS07, RT-PCR) PMID:37940010; 5 more
- AI426330: (TS24, RNA in situ) PMID:15226823
- Sirt2: (TS14, RT-PCR) PMID:30655546; (TS14, western) PMID:30655546
- Ghsr: (TS20, knock-in reporter) PMID:24194600
- Slc25a1: (TS20, RT-PCR) PMID:9037598; (TS26, RT-PCR) PMID:31959914; 2 more
- Ccnb2: (TS17, northern) PMID:8375336; (TS20, northern) PMID:8375336; 1 more
- Ren1: (TS23, northern) PMID:2172970
- Penk: (TS23, RT-PCR); (TS20, knock-in reporter) PMID:24194600
- Asb2: (TS18, RT-PCR) PMID:34845242; (TS23, northern) PMID:19300455; 6 more
- Trpc5: (TS20, knock-in reporter) PMID:24194600
- Prpf6: (TS20, knock-in reporter) PMID:24194600
- Grik3: (TS13, RNA in situ) PMID:22008794; (TS14, RNA in situ) PMID:22008794; 1 more
- Pacrg: (TS15, RNA in situ) PMID:23351225
- Fndc4: (TS25, northern) PMID:12384288; (TS18, northern) PMID:12384288; 1 more
- Frmd8: (TS19, RNA in situ) PMID:26238476; (TS17, RNA in situ) PMID:26238476
- Eno4: (TS13, RNA in situ) PMID:22008794
- Mir107: (TS15, RNA in situ) PMID:20558326
- Ptprk (protein tyrosine phosphatase receptor type K): (TS24, RNA in situ) PMID:9510027; (TS15, RNA in situ) PMID:9510027; 1 more
- Cln8: (TS22, northern) PMID:15826318; (TS25, RT-PCR) PMID:15826318; 3 more
- Jmjd6: (TS17, RT-PCR) PMID:18564434; (TS21, RT-PCR) PMID:18564434; 6 more
- Zdhhc17: (TS15, RNA in situ) PMID:25478910; (TS14, RNA in situ) PMID:25478910; 1 more
- Dnah5: (TS15, RT-PCR) PMID:27340223
- Sdhd: (TS22, RNA in situ) PMID:17626619
- Slc39a5: (TS23, RNA in situ) PMID:21267068; (TS15, RNA in situ) PMID:14613977
- Hif1a: (TS17, western) PMID:17170753; (TS17, western) PMID:23619295; 8 more
- Phc1: (TS21, northern) PMID:9009205; (TS19, northern) PMID:9009205; 19 more
- Olfm1: (TS09, RNA in situ) PMID:14613977; (TS11, RNA in situ) PMID:14613977; 1 more
- 2610020C07Rik: (TS15, RT-PCR) PMID:30070635
- Cldn1: (TS21, western) PMID:11782481
- Nr0b1: (TS20, RT-PCR) PMID:8756567; (TS09, immunohistochemistry) PMID:26206133; 1 more
- Col22a1: (TS13, RNA in situ) PMID:22008794
- Hsd17b1: (TS10, northern) PMID:9224647
- Adcy10: (TS16, RT-PCR) PMID:10737962; (TS18, RT-PCR) PMID:10737962; 1 more
- Ufd1: (TS21, RT-PCR) PMID:11416137; (TS22, RT-PCR) PMID:14614146; 5 more
- S1pr4: (TS13, RNA in situ) PMID:18924241; (TS15, RNA in situ) PMID:18924241; 9 more
- Rbm3: (TS11, RNA in situ) PMID:18973680; (TS13, RNA in situ) PMID:18973680
- Plpp3: (TS13, RNA in situ) PMID:19123136; (TS24, RNA in situ) PMID:15226823; 1 more
- Gtf2i: (TS14, immunohistochemistry) PMID:20642858; (TS10, northern) PMID:9521869; 5 more
- Ap4e1 (adaptor-related protein complex AP-4, epsilon 1): (TS20, knock-in reporter) PMID:24194600
- Kat2a: (TS14, western) PMID:30655546; (TS20, western) PMID:9742083; 3 more
- Acsl1: (TS23, RNA in situ) PMID:21267068
- Tcf7: (TS17, RNA in situ) PMID:19303461; (TS17, RNA in situ) PMID:8223271; 4 more
- Terf2ip: (TS20, knock-in reporter) PMID:20622870
- Acox1: (TS15, northern) PMID:11171065
- Zfp101: (TS16, RT-PCR) PMID:15112104; (TS09, RT-PCR) PMID:15112104
- Pif1: (TS23, northern) PMID:17130244; (TS10, northern) PMID:17130244; 2 more
- Hdac1: (TS17, western) PMID:12032080; (TS17, western) PMID:30070635; 11 more
- Ppp1r14b: (TS24, RNA in situ) PMID:15226823
- Epn1 (epsin 1): (TS15, western) PMID:26884322
- Lrig1: (TS13, RNA in situ) PMID:22008794; (TS12, RNA in situ) PMID:22008794
- Pknox1: (TS15, RNA in situ) PMID:12466855; (TS23, western) PMID:10381567; 12 more
- Mkks: (TS15, RT-PCR) PMID:27340223; (TS13, RNA in situ) PMID:18973680
- Dock7: (TS17, RT-PCR) PMID:23233200; (TS09, RT-PCR) PMID:23233200; 1 more
- Hdac8: (TS16, western) PMID:20979029; (TS21, western) PMID:20979029; 1 more
- Dffa: (TS10, northern) PMID:10601318; (TS25, northern) PMID:10601318; 2 more
- Clca3a2: (TS20, RT-PCR) PMID:11483609; (TS13, RT-PCR) PMID:11483609; 1 more
- Mfsd1: (TS22, RNA in situ) PMID:18554416
- Zfp407: (TS11, RT-PCR); (TS13, RT-PCR); 1 more
- Agrn (agrin): (TS24, RNA in situ) PMID:15226823; (TS21, northern) PMID:11018052; 1 more
- Mmp14: (TS25, northern) PMID:8743942; (TS25, northern) PMID:9325265; 9 more
- Gdap5: (TS20, RT-PCR) PMID:10217254; (TS10, RT-PCR) PMID:10217254
- D11Bhm187: (TS25, RT-PCR) PMID:8036002
- Ccna2: (TS09, immunohistochemistry) PMID:8674108; (TS09, immunohistochemistry) PMID:18224709; 12 more
- Hoxb7: (TS16, RNA in situ) PMID:1983116; (TS20, northern) PMID:2566383; 16 more
- Serpini1: (TS24, RNA in situ) PMID:15226823
- Zfp41: (TS24, RNA in situ) PMID:15226823
- Irx3: (TS19, RNA in situ) PMID:26238476; (TS15, knock-in reporter) PMID:24726282; 4 more
- Slc25a21 (solute carrier family 25 (mitochondrial oxodicarboxylate carrier), member 21): (TS25, RT-PCR) PMID:19825180; (TS10, RT-PCR) PMID:19825180; 2 more
- Ccnd3: (TS13, RT-PCR) PMID:27196371; (TS20, northern) PMID:7537638; 6 more
- Cldn19: (TS20, knock-in reporter) PMID:24194600
- St3gal4: (TS12, RT-PCR) PMID:10381338
- Nmt1: (TS10, northern) PMID:15753093; (TS18, northern) PMID:15753093; 3 more
- Eef1b2: (TS13, RT-PCR) PMID:24589776; (TS25, RT-PCR) PMID:24589776
- Aup1: (TS23, RNA in situ) PMID:21267068
- Git1: (TS13, western) PMID:31402636
- Cfap298: (TS20, RT-PCR) PMID:12466854; (TS26, RT-PCR) PMID:12466854; 3 more
- Btbd9: (TS24, RNA in situ) PMID:15226823
- Zbtb16: (TS21, RNA in situ) PMID:7623123; (TS13, RNA in situ) PMID:18973680; 4 more
- Tagln: (TS12, RNA in situ) PMID:8575061; (TS12, RT-PCR) PMID:19004856; 1 more
- Casp9: (TS23, northern) PMID:9708736; (TS23, northern) PMID:9708735; 7 more
- Mir410 (microRNA 410): (TS24, RT-PCR) PMID:20610486
- Frat2: (TS17, knock-in reporter) PMID:15681612; (TS13, knock-in reporter) PMID:15681612; 1 more
- AY036118: (TS18, RT-PCR) PMID:11740862; (TS10, RT-PCR) PMID:11740862; 2 more
- Tnnt1: (TS23, RT-PCR) PMID:16124007; (TS17, RT-PCR) PMID:16124007; 4 more
- Ly6a: (TS07, immunohistochemistry) PMID:11139227; (TS09, RNA in situ) PMID:11139227; 3 more
- D11Pas23: (TS17, RT-PCR) PMID:12383505; (TS22, RT-PCR) PMID:12383505
- Emx1: (TS25, northern) PMID:1352754; (TS22, northern) PMID:8812118; 1 more
- Tedc2 (tubulin epsilon and delta complex 2): (TS17, RNA in situ); (TS15, RNA in situ) PMID:42093611; 4 more
- Zfat: (TS16, knock-in reporter) PMID:30106088
- Cab39: (TS21, northern) PMID:8418809; (TS23, northern) PMID:8418809; 1 more
- Nr2c1: (TS23, northern) PMID:8595902; (TS21, northern) PMID:8595902; 4 more
- Frs3: (TS13, RT-PCR) PMID:26341559; (TS13, RT-PCR) PMID:11335123; 1 more
- Ehhadh: (TS15, northern) PMID:11171065
- Tmsb15a: (TS15, RT-PCR) PMID:19233202; (TS25, RT-PCR) PMID:19233202; 9 more
- Ubxn4: (TS23, RNA in situ) PMID:21267068
- Abca3 (ATP-binding cassette, sub-family A member 3): (TS26, western) PMID:17142808
- Topbp1: (TS23, RNA in situ) PMID:21267068
- Slc22a4: (TS25, RT-PCR) PMID:11010964; (TS18, RT-PCR) PMID:11010964; 2 more
- Gpx5: (TS11, northern) PMID:18577359; (TS21, RT-PCR) PMID:18762024
- Dcun1d1: (TS18, northern) PMID:10777668; (TS10, northern) PMID:10777668; 2 more
- Emp2: (TS14, RNA in situ) PMID:22008794
- Mir204: (TS17, RNA in situ) PMID:16369549; (TS15, RNA in situ) PMID:16369549
- Htr2b (5-hydroxytryptamine (serotonin) receptor 2B): (TS14, RNA in situ) PMID:9165122; (TS21, RT-PCR) PMID:9165122; 6 more
- Hesx1: (TS13, RT-PCR) PMID:30297694; (TS13, RT-PCR) PMID:12015293; 6 more
- Senp1 (SUMO1/sentrin specific peptidase 1): (TS23, RNA in situ) PMID:21267068
- Tmod3: (TS21, knock-in reporter) PMID:24159174; (TS18, northern) PMID:10662549; 3 more
- Gpld1: (TS20, RT-PCR) PMID:15946906; (TS24, RT-PCR) PMID:15946906; 2 more
- Cyp17a1: (TS23, RT-PCR) PMID:12745259; (TS15, RT-PCR) PMID:18583422; 2 more
- Adora2a: (TS23, RT-PCR)
- Ar: (TS26, RT-PCR) PMID:10432234
- Phkg2 (phosphorylase kinase, gamma 2 (testis)): (TS20, knock-in reporter) PMID:24194600
- Rsl1d1 (ribosomal L1 domain containing 1): (TS17, northern) PMID:17158916; (TS20, northern) PMID:17158916; 2 more
- Myo1f: (TS23, RNA in situ) PMID:21267068; (TS16, RT-PCR) PMID:15112104; 1 more
- Chgb: (TS23, RT-PCR)
- Drd5: (TS23, RT-PCR)
- Kif12: (TS06, immunohistochemistry) PMID:22851319
- Mirlet7f-2: (TS15, RNA in situ) PMID:16369549; (TS17, RNA in situ) PMID:16369549
- Fgfr4: (TS20, northern) PMID:1723680; (TS22, northern) PMID:1723680; 6 more
- Nrxn1: (TS23, northern) PMID:7722633; (TS20, northern) PMID:7722633
- Mir433: (TS24, RT-PCR) PMID:26138477
- Bckdha (branched chain ketoacid dehydrogenase E1, alpha polypeptide): (TS23, RT-PCR) PMID:9611264; (TS09, RT-PCR) PMID:9611264; 11 more
- Tmem26: (TS21, RT-PCR) PMID:21980401; (TS19, RNA in situ) PMID:16169709
- Nnat: (TS20, northern) PMID:7556909; (TS23, northern) PMID:7556909; 10 more
- Mrpl23: (TS23, RT-PCR) PMID:9344651; (TS13, RT-PCR) PMID:32987154; 6 more
- Polk: (TS18, RT-PCR) PMID:11733032; (TS23, RT-PCR) PMID:11733032; 2 more
- Mir99b: (TS15, RT-PCR) PMID:28710810
- Anapc15: (TS20, knock-in reporter) PMID:24194600
- Epn2: (TS17, RT-PCR) PMID:41666193
- Eef1a2: (TS23, RT-PCR)
- Tmed7: (TS15, RT-PCR) PMID:20178780; (TS15, western) PMID:20178780
- Cxcl14: (TS08, RNA in situ) PMID:19626669; (TS06, RNA in situ) PMID:19626669; 2 more
- Cxcl10: (TS19, RT-PCR) PMID:25456137
- Abr: (TS23, RNA in situ) PMID:21267068
- Nck1: (TS13, knock-in reporter) PMID:12808099; (TS11, knock-in reporter) PMID:12808099
- Wnt8a: (TS17, RT-PCR) PMID:8887323; (TS17, RT-PCR) PMID:10640709; 22 more
- Nup37: (TS20, knock-in reporter) PMID:24194600
- Sdf4: (TS23, RT-PCR)
- Prok1: (TS18, RT-PCR) PMID:12746324; (TS10, RT-PCR) PMID:12746324; 1 more
- Scara3 (scavenger receptor class A, member 3): (TS11, RNA in situ) PMID:18973680; (TS12, RNA in situ) PMID:22008794; 2 more
- C2cd4c: (TS11, RT-PCR) PMID:27349930; (TS13, RT-PCR) PMID:27349930; 2 more
- Gnptg: (TS17, RT-PCR) PMID:15716021
- Chmp7: (TS15, RNA in situ) PMID:37573008; (TS17, RNA in situ) PMID:37573008; 2 more
- H2ax: (TS07, immunohistochemistry) PMID:34381042; (TS09, immunohistochemistry) PMID:34381042; 5 more
- Pgap2: (TS13, knock-in reporter) PMID:31232685; (TS11, knock-in reporter) PMID:31232685
- Dab2: (TS09, western) PMID:16263760; (TS19, RT-PCR) PMID:10340473; 8 more
- Bglap2: (TS21, RT-PCR) PMID:29115005; (TS23, RT-PCR) PMID:8288580; 4 more
- Extl3: (TS22, RNA in situ) PMID:14618397; (TS20, RNA in situ) PMID:14618397
- Prkaca: (TS21, western) PMID:26582204; (TS19, western) PMID:26582204; 4 more
- D11Pas57: (TS17, RT-PCR) PMID:12383505; (TS22, RT-PCR) PMID:12383505
- Prkcg: (TS23, RT-PCR)
- Drp2: (TS23, RT-PCR)
- Ppih: (TS23, RNA in situ) PMID:21267068
- Zfp57: (TS21, northern) PMID:8120052; (TS20, northern) PMID:8120052; 15 more
- Baiap2: (TS13, immunohistochemistry) PMID:28067313
- Eif2b1: (TS15, RT-PCR) PMID:20178780; (TS15, RNA in situ) PMID:20178780
- Lpp (LIM domain containing preferred translocation partner in lipoma): (TS17, RT-PCR) PMID:19111675; (TS23, RT-PCR) PMID:19111675; 2 more
- Tbxa2r: (TS23, RT-PCR)
- Ppp2ca: (TS11, immunohistochemistry) PMID:9770493; (TS17, western) PMID:15979417; 1 more
- Tm9sf2: (TS17, RNA in situ); (TS15, RNA in situ); 1 more
- Hsd17b8: (TS09, RT-PCR) PMID:15112104; (TS16, RT-PCR) PMID:15112104
- Celf1: (TS20, knock-in reporter) PMID:17130239; (TS20, immunohistochemistry) PMID:17130239; 8 more
- Nrsn1: (TS20, knock-in reporter) PMID:24194600
- Entpd5: (TS10, northern) PMID:10506756; (TS25, northern) PMID:10506756; 2 more
- Orc4: (TS23, RNA in situ) PMID:21267068
- Acan: (TS25, RT-PCR) PMID:32736681; (TS15, RT-PCR) PMID:32736681; 1 more
- Mir26a-1: (TS15, RNA in situ) PMID:16369549; (TS17, RNA in situ) PMID:16369549
- Abca1: (TS24, northern) PMID:8617198; (TS17, northern) PMID:8617198; 13 more
- Mrpl40: (TS23, northern) PMID:9790763; (TS10, northern) PMID:9790763; 8 more
- Tprg1: (TS23, RT-PCR) PMID:18256694
- Riox2: (TS22, western) PMID:39587091; (TS25, western) PMID:39587091
- Ccng1: (TS18, northern) PMID:8626390; (TS24, northern) PMID:8626390; 10 more
- Numbl: (TS23, RNase protection) PMID:9169836; (TS20, western) PMID:10551880; 1 more
- Pofut1: (TS19, northern) PMID:16227600; (TS17, northern) PMID:16227600; 8 more
- Ep300: (TS24, RNA in situ) PMID:9590171; (TS13, immunohistochemistry) PMID:10610021; 10 more
- Sfpq: (TS13, RNA in situ) PMID:18973680; (TS11, RNA in situ) PMID:18973680
- Txn1 (thioredoxin 1): (TS14, western) PMID:23982205
- Nox4: (TS25, RT-PCR) PMID:16775014; (TS10, RT-PCR) PMID:16775014; 5 more
- Gsdmd: (TS17, RT-PCR) PMID:18693275; (TS13, RT-PCR) PMID:18693275; 2 more
- Smoc2: (TS20, knock-in reporter) PMID:24194600; (TS20, RNA in situ) PMID:17989364
- Mapk8ip3: (TS16, immunohistochemistry) PMID:11274738; (TS14, immunohistochemistry) PMID:11274738
- Akap8l: (TS19, RT-PCR) PMID:16751186
- Ndufv1: (TS20, knock-in reporter) PMID:24194600
- Mrps11: (TS13, RT-PCR) PMID:32987154; (TS11, RT-PCR) PMID:32987154
- Ess2: (TS18, northern) PMID:9499415; (TS16, RT-PCR) PMID:14614146; 5 more
- Ssh1: (TS22, RNA in situ) PMID:14531860
- Chmp6: (TS17, RNA in situ) PMID:37573008; (TS15, RNA in situ) PMID:37573008; 2 more
- Noc2l: (TS15, immunohistochemistry) PMID:16322561; (TS24, RT-PCR) PMID:16322561; 8 more
- Atg4a: (TS23, RNA in situ) PMID:21267068
- Hemk2 (HemK methyltransferase 2, ETF1 glutamine and histone H4 lysine): (TS20, RT-PCR) PMID:12466854; (TS13, RT-PCR) PMID:12466854; 2 more
- Def8: (TS25, northern) PMID:10460589; (TS18, northern) PMID:10460589; 2 more
- Spata7: (TS20, knock-in reporter) PMID:24194600
- Rdx: (TS20, knock-in reporter) PMID:24194600; (TS24, RNA in situ) PMID:23229862
- Foxh1 (forkhead box H1): (TS17, RT-PCR) PMID:9702197; (TS12, RNA in situ) PMID:25511461; 8 more
- Clcn2: (TS13, RNA in situ) PMID:22008794; (TS12, RNA in situ) PMID:22008794
- Yaf2: (TS09, RT-PCR) PMID:14557078; (TS16, RNA in situ) PMID:14557078; 4 more
- Shisa3: (TS15, knock-in reporter) PMID:17481602
- Gng10: (TS13, RNA in situ) PMID:18973680; (TS11, RNA in situ) PMID:18973680
- Flrt1: (TS10, RNA in situ) PMID:18448090; (TS11, RT-PCR) PMID:18448090
- Ang3: (TS10, northern) PMID:9032278
- Mnat1 (menage a trois 1): (TS23, RT-PCR)
- Eno1: (TS14, RNA in situ) PMID:1525038; (TS22, RNA in situ) PMID:17626619
- Nfat5: (TS25, RNase protection) PMID:11934689; (TS14, RNase protection) PMID:11934689; 4 more
- Pcdh8 (protocadherin 8): (TS23, northern) PMID:9787079; (TS25, northern) PMID:9787079; 2 more
- Nup98: (TS24, RNA in situ) PMID:15226823; (TS15, western) PMID:18539113
- Pcbp1: (TS23, RNA in situ) PMID:21267068
- Zfp975: (TS23, RNA in situ) PMID:21267068
- Mir9-2hg: (TS24, RNA in situ) PMID:25209608
- Nr2f6: (TS22, RNA in situ) PMID:7947324; (TS13, RNA in situ) PMID:7947324
- Ctsl: (TS25, northern) PMID:11829493; (TS17, northern) PMID:11829493; 6 more
- Ube2g1: (TS20, knock-in reporter) PMID:24194600
- Mir132: (TS17, RNA in situ) PMID:16369549
- D230030E09Rik: (TS11, RT-PCR) PMID:20153842; (TS09, RT-PCR) PMID:20153842; 3 more
- Hs3st3b1: (TS17, RNA in situ) PMID:20510229
- Atp8b3: (TS18, RT-PCR) PMID:12652657
- Zim1: (TS17, RT-PCR) PMID:20168089; (TS15, RT-PCR) PMID:10196374; 4 more
- Ahcy: (TS23, RNA in situ) PMID:21267068
- Xist: (TS06, RNA in situ) PMID:26511926; (TS12, RNA in situ) PMID:9298902; 17 more
- Rnf111: (TS22, RT-PCR) PMID:17540781
- Psmb2: (TS11, RT-PCR) PMID:9811942
- Prex1: (TS11, RNA in situ) PMID:18973680; (TS13, RNA in situ) PMID:18973680
- Fgf8: (TS22, northern) PMID:7884899; (TS10, RNA in situ) PMID:17628018; 51 more
- Panx1: (TS15, RT-PCR) PMID:26453396; (TS17, RNA in situ) PMID:26453396; 2 more
- Alg2: (TS20, knock-in reporter) PMID:24194600
- Dph1: (TS15, RT-PCR) PMID:11527402; (TS13, RT-PCR) PMID:11527402; 1 more
- Dkkl1: (TS11, RT-PCR) PMID:19596312; (TS15, RT-PCR) PMID:19596312; 2 more
- Map2k1: (TS22, northern) PMID:9149902; (TS20, knock-in reporter) PMID:10209122; 12 more
- Hif3a: (TS21, RNA in situ) PMID:18635823
- Camp: (TS20, northern) PMID:9148921; (TS24, northern) PMID:9148921; 4 more
- Efs: (TS23, RT-PCR); (TS25, northern) PMID:8570184
- Tubb4a: (TS12, northern) PMID:3839797; (TS23, RT-PCR); 5 more
- Rgs4: (TS20, northern) PMID:16217033
- Glipr2: (TS18, RT-PCR) PMID:33222586; (TS25, RT-PCR) PMID:33222586; 2 more
- Mnt: (TS26, western) PMID:15028671
- Amy: (TS24, RT-PCR) PMID:10078553; (TS22, RT-PCR) PMID:10078553; 2 more
- Mecom (MDS1 and EVI1 complex locus): (TS20, knock-in reporter) PMID:34407416; (TS15, knock-in reporter) PMID:34407416; 7 more
- Mir30c-2: (TS17, RNA in situ) PMID:16369549
- Nop16: (TS11, RT-PCR) PMID:9811942
- Nde1: (TS18, northern) PMID:11163258; (TS25, northern) PMID:11163258; 2 more
- Azgp1: (TS23, RT-PCR)
- Cox5a: (TS23, RNA in situ) PMID:21267068
- Atad2: (TS11, RNA in situ) PMID:18973680; (TS18, RT-PCR) PMID:20581866; 3 more
- Cul9: (TS23, western) PMID:21487039; (TS21, western) PMID:21487039; 1 more
- Nck2: (TS11, knock-in reporter) PMID:12808099
- Prap1: (TS11, RT-PCR) PMID:21858045
- Pigh: (TS20, knock-in reporter) PMID:24194600
- Bcar1: (TS23, RT-PCR); (TS18, northern) PMID:9087448; 3 more
- Trim8: (TS15, RT-PCR) PMID:18425126
- Rps6ka2: (TS13, northern) PMID:10430666; (TS11, RT-PCR) PMID:9811942; 4 more
- Il13ra2: (TS10, northern) PMID:9725226; (TS23, northern) PMID:9725226; 2 more
- Piwil1 (piwi-like RNA-mediated gene silencing 1): (TS11, RT-PCR) PMID:11578866
- Rtn3: (TS13, western) PMID:11990451; (TS18, northern) PMID:11990451; 9 more
- Mmrn1: (TS26, northern) PMID:14996434; (TS22, northern) PMID:14996434; 4 more
- Rfx3: (TS19, RT-PCR) PMID:25294941
- Hoxa13: (TS23, RT-PCR); (TS19, RT-PCR) PMID:28188179; 7 more
- Coro2a: (TS23, northern) PMID:9778037; (TS10, northern) PMID:9778037; 2 more
- Tjp1: (TS09, immunohistochemistry) PMID:28387983; (TS23, RT-PCR); 1 more
- Slitrk1: (TS21, northern) PMID:14550773; (TS24, northern) PMID:14550773; 7 more
- Tmed2: (TS17, western) PMID:20178780; (TS14, RNA in situ) PMID:20178780; 10 more
- Gpx1: (TS13, RT-PCR) PMID:15789223; (TS13, RT-PCR) PMID:21323725; 25 more
- Pkn1 (protein kinase N1): (TS17, knock-in reporter) PMID:28875501
- Letm1: (TS21, RNA in situ) PMID:10486213
- Cxcr5: (TS20, RNase protection) PMID:10479460
- Irx6: (TS20, knock-in reporter) PMID:23172916; (TS17, RNA in situ) PMID:11335133
- Asph: (TS24, RT-PCR) PMID:15777620; (TS22, RT-PCR) PMID:15777620; 1 more
- Rad51: (TS10, RT-PCR) PMID:8943369; (TS13, RT-PCR) PMID:20484223
- Apaf1: (TS19, northern) PMID:9753320; (TS22, northern) PMID:9753320; 7 more
- Actc1: (TS12, RNA in situ) PMID:1893870; (TS12, immunohistochemistry) PMID:1893870; 11 more
- Gp1ba: (TS18, RT-PCR) PMID:16757682
- Efcab6: (TS20, knock-in reporter) PMID:24194600
- Ncf2: (TS12, RT-PCR) PMID:10447107; (TS17, RT-PCR) PMID:10447107; 4 more
- Utrn (utrophin): (TS23, RT-PCR)
- Mllt3: (TS19, RT-PCR) PMID:12242306; (TS18, RT-PCR) PMID:11439343; 5 more
- Armc10 (armadillo repeat containing 10): (TS22, northern) PMID:7607678; (TS22, RT-PCR) PMID:7607678; 1 more
- Ext1: (TS09, RT-PCR) PMID:9703997; (TS09, RNA in situ) PMID:10926768; 2 more
- Ntn5: (TS21, RT-PCR) PMID:26858598
- Gmcl1: (TS13, RNA in situ) PMID:10727854; (TS15, RNA in situ) PMID:10727854; 1 more
- Mrpl20: (TS13, RT-PCR) PMID:32987154; (TS11, RT-PCR) PMID:32987154
- Dkk1: (TS19, RT-PCR) PMID:38401832; (TS11, RT-PCR) PMID:38401832; 15 more
- Dnajc2: (TS23, RT-PCR); (TS08, immunohistochemistry) PMID:31230751; 1 more
- Fam162b: (TS17, RNA in situ) PMID:20016822
- Mtrr: (TS15, knock-in reporter) PMID:17369066
- Syp: (TS22, western) PMID:41360765; (TS22, RT-PCR) PMID:14614146; 1 more
- Arsi: (TS26, RT-PCR) PMID:40096611; (TS18, RT-PCR) PMID:40096611
- Htr1f: (TS23, RT-PCR); (TS17, RT-PCR) PMID:28031476
- Col5a2: (TS18, northern) PMID:10722718; (TS21, RT-PCR) PMID:1297453; 6 more
- Mmd2: (TS20, RT-PCR) PMID:18769639; (TS17, RT-PCR) PMID:18769639
- Aimp1: (TS15, RNA in situ) PMID:9770485; (TS19, RNA in situ) PMID:9770485
- Nkd2: (TS10, RT-PCR) PMID:15546883
- Scg3: (TS23, RT-PCR)
- Hhex: (TS14, RNA in situ) PMID:9389666; (TS09, RNA in situ) PMID:9389666; 2 more
- Gapdh: (TS13, immunohistochemistry) PMID:28864008; (TS22, RNA in situ) PMID:17626619
- Atr: (TS10, northern) PMID:8843195; (TS18, northern) PMID:8843195; 2 more
- Lrp1b: (TS23, RT-PCR) PMID:15963947; (TS25, RT-PCR) PMID:15963947
- Snai3 (snail family zinc finger 3): (TS25, northern) PMID:10606664; (TS19, northern) PMID:10606664; 2 more
- Tmem181a: (TS20, knock-in reporter) PMID:24194600
- Gpx6: (TS21, RT-PCR) PMID:18762024
- Has2: (TS11, northern) PMID:8798545; (TS22, RT-PCR) PMID:8798545; 4 more
- Col6a4: (TS22, RT-PCR) PMID:21057832; (TS23, RT-PCR) PMID:21057832; 9 more
- Csnk2a2: (TS21, RNA in situ) PMID:17954558; (TS17, western) PMID:17954558
- Dbh (dopamine beta hydroxylase): (TS17, RT-PCR) PMID:10835639; (TS17, RT-PCR) PMID:7715704; 3 more
- Map1lc3a: (TS11, immunohistochemistry) PMID:23974797; (TS11, western) PMID:23974797
- Vmn2r-ps60 (vomeronasal 2, receptor, pseudogene 60): (TS23, RT-PCR) PMID:9344650
- Ntrk1: (TS15, northern) PMID:2379826; (TS21, RNA in situ) PMID:19698141
- 4930503L19Rik: (TS18, RT-PCR) PMID:19622765; (TS10, RT-PCR) PMID:19622765; 2 more
- Mthfsd: (TS13, RT-PCR) PMID:23369715
- Acss1 (acyl-CoA synthetase short-chain family member 1): (TS23, RNA in situ) PMID:21267068
- Mmp1b: (TS21, RT-PCR) PMID:11113146; (TS23, RT-PCR) PMID:11113146; 4 more
- Abcd3: (TS20, western) PMID:21613372
- Slc22a21: (TS25, RT-PCR) PMID:11010964; (TS18, RT-PCR) PMID:11010964; 2 more
- Csf2rb: (TS13, RT-PCR) PMID:7588067; (TS14, RT-PCR) PMID:7588067
- Angpt1: (TS11, RT-PCR) PMID:18061570; (TS10, RT-PCR) PMID:18061570; 15 more
- Tfam: (TS13, western) PMID:9500544
- Fzd5 (frizzled class receptor 5): (TS23, RT-PCR) PMID:17064353; (TS12, RT-PCR) PMID:29992973; 7 more
- Rhbdl3: (TS16, RNA in situ) PMID:11900977
- Lipt1: (TS17, western) PMID:31042466
- Hba-a1 (hemoglobin alpha, adult chain 1): (TS15, RT-PCR) PMID:7589805; (TS13, RT-PCR) PMID:7589805; 4 more
- Rab1a: (TS23, RNA in situ) PMID:21267068; (TS17, western) PMID:35137917; 1 more
- Slc25a17: (TS23, RNA in situ) PMID:21267068
- Rpl14: (TS22, RNA in situ) PMID:15226823
- Slc6a8: (TS23, RNA in situ) PMID:21267068
- Galnt7 (polypeptide N-acetylgalactosaminyltransferase 7): (TS24, RNA in situ) PMID:11159923; (TS22, RNA in situ) PMID:11159923; 3 more
- Anapc7: (TS17, RNA in situ) PMID:15998744
- C1qbp: (TS17, RT-PCR) PMID:22982415
- Rtkn: (TS23, RT-PCR)
- Hipk1: (TS20, RT-PCR) PMID:16537918
- Parp1: (TS08, immunohistochemistry) PMID:25480920; (TS17, RNA in situ) PMID:18069692
- Hint3: (TS17, RT-PCR) PMID:28609438; (TS26, RT-PCR) PMID:28609438
- D11Pas70: (TS17, RT-PCR) PMID:12383505; (TS22, RT-PCR) PMID:12383505
- Mageb4: (TS10, RT-PCR)
- Mapk6 (mitogen-activated protein kinase 6): (TS18, northern) PMID:10657254; (TS25, northern) PMID:10657254; 13 more
- Htr6: (TS17, RT-PCR) PMID:28031476
- Gatm: (TS15, RT-PCR) PMID:12671064; (TS23, northern) PMID:12671064; 11 more
- Tpm1: (TS13, northern) PMID:9400381; (TS13, western) PMID:24500875
- Thoc6: (TS13, western) PMID:38388531; (TS15, western) PMID:38388531
- Cks1b: (TS17, RNA in situ) PMID:12533789
- Dtymk: (TS20, western) PMID:38621447
- Dlst: (TS22, RNA in situ) PMID:17626619; (TS17, western) PMID:31042466
- Mir210: (TS16, RT-PCR) PMID:17597072
- Dnttip2: (TS23, RNA in situ) PMID:21267068
- Ndufaf1: (TS23, RNA in situ) PMID:21267068
- Cmtm8: (TS13, RNA in situ) PMID:18973680; (TS11, RNA in situ) PMID:18973680
- Msx2: (TS22, northern) PMID:9256341; (TS19, RNA in situ) PMID:8861098; 11 more
- Mrps34: (TS11, RT-PCR) PMID:32987154; (TS13, RT-PCR) PMID:32987154
- Bace2: (TS20, RT-PCR) PMID:12466854; (TS26, RT-PCR) PMID:12466854; 2 more
- Dgkq: (TS26, immunohistochemistry) PMID:24079595; (TS21, immunohistochemistry) PMID:24079595
- Atp2b3: (TS23, RNA in situ) PMID:10434059; (TS20, RNA in situ) PMID:10434059
- Gpr137b: (TS13, RNA in situ) PMID:22008794
- Tmem86a: (TS24, RNA in situ) PMID:15226823
- Tmem132c: (TS13, RNA in situ) PMID:35690356
- Mir214: (TS19, northern) PMID:18985749; (TS19, northern) PMID:16582102; 2 more
- Pck2: (TS23, RNA in situ) PMID:21267068
- Exosc5: (TS07, RT-PCR) PMID:37940010; (TS09, RT-PCR) PMID:37940010; 2 more
- Igsf5: (TS13, RT-PCR) PMID:12466854; (TS15, RT-PCR) PMID:12466854; 1 more
- Dcdc2b: (TS22, RNA in situ) PMID:16869982
- Tes: (TS17, western) PMID:17937400; (TS09, knock-in reporter) PMID:17937400; 7 more
- Exoc2: (TS13, RT-PCR); (TS09, RT-PCR)
- Slc7a2: (TS21, RNA in situ) PMID:9334265; (TS12, RT-PCR) PMID:9334265
- Hoxb1: (TS11, RT-PCR) PMID:18061570; (TS15, RT-PCR) PMID:33257809; 33 more
- Mir674: (TS15, northern) PMID:16582102; (TS19, northern) PMID:16582102; 1 more
- Tox: (TS12, RNA in situ) PMID:22008794; (TS14, RNA in situ) PMID:22008794
- Sfxn5: (TS20, knock-in reporter) PMID:24194600
- Capn2: (TS13, immunohistochemistry) PMID:18415939; (TS13, RNA in situ) PMID:18415939; 3 more
- Rbck1: (TS21, RNA in situ) PMID:20956555
- Ddx59: (TS13, RT-PCR); (TS09, RT-PCR); 1 more
- Dppa4: (TS09, RT-PCR) PMID:18061570; (TS12, RT-PCR) PMID:18061570; 5 more
- Polr2f: (TS24, RNA in situ) PMID:15226823
- Mir503hg: (TS12, RT-PCR) PMID:31784461
